Transcription factor: NUFIP1 (nuclear FMR1 interacting protein 1)
Species: Homo sapiens
Database: TransmiR v3, ChIP-seq

Level 1: binding at a predicted promoter (2):
- hsa-mir-8089
- hsa-mir-12136
